Phenotype: absent atrioventricular cushions
Species: Mus musculus
Database: Mouse Genome Informatics, Mammalian Phenotype annotations of single-gene genotypes
Description: absence of the mounds of embryonic connective tissue that bulge into the fetal atrioventricular canal
Identifier: MP:0000298
Parent terms: is a abnormal atrioventricular cushion morphology

Genes whose perturbation gives this phenotype (15):
- Acvrl1 (activin A receptor, type II-like 1): Acvrl1<tm1Dyl>/Acvrl1<tm1Dyl> PMID:12941632
- Aldh1a2 (aldehyde dehydrogenase family 1, subfamily A2): Aldh1a2<tm1Ipc>/Aldh1a2<tm1Ipc> PMID:11245568
- Bmp10 (bone morphogenetic protein 10): Bmp10<tm1Shou>/Bmp10<tm1Shou> PMID:15073151
- Elp1 (elongator complex protein 1): Elp1<tm1Id>/Elp1<tm1Id> PMID:22046433; Elp1<tm1.1Id>/Elp1<tm1.1Id> PMID:22046433
- Fbxw7as1 (F-box and WD-40 domain protein 7 antisense transcript 1): Fbxw7as1<tm1Opaz>/Fbxw7as1<tm1Opaz> PMID:16293765
- Gjc1 (gap junction protein, gamma 1): Gjc1<tm1.1Kni>/Gjc1<tm1.1Kni> PMID:10903175; Gjc1<tm1Kni>/Gjc1<tm1Kni> PMID:10903175
- Has2 (hyaluronan synthase 2): Has2<tm1Jam>/Has2<tm1Jam> PMID:10930438
- Map2k5 (mitogen-activated protein kinase kinase 5): Map2k5<tm1Ctr>/Map2k5<tm1Ctr> PMID:15601854
- Nkx2-5 (NK2 homeobox 5): Nkx2-5<tm1Siz>/Nkx2-5<tm1Siz> PMID:10021345; Nkx2-5<tm1Wehi>/Nkx2-5<tm1Wehi> PMID:7628699; Nkx2-5<tm1.1Burg>/Nkx2-5<tm1.1Burg> PMID:28302382
- Ptprj (protein tyrosine phosphatase receptor type J): Ptprj<tm1Taka>/Ptprj<tm1Taka> PMID:12588999
- Slc8a1 (solute carrier family 8 (sodium/calcium exchanger), member 1): Slc8a1<tm1Hssh>/Slc8a1<tm1Hssh> PMID:11211878; Slc8a1<tm1Sjc>/Slc8a1<tm1Sjc> PMID:11344090
- Tbx5 (T-box 5): Tbx5<tm1.1Jse>/Tbx5<tm1.1Jse> PMID:11572777
- Tnnt2 (troponin T2, cardiac): Tnnt2<tm1Mmto>/Tnnt2<tm1Mmto> PMID:18671960
- Vcan (versican): Vcan<Tg(Hoxa1)1Chm>/Vcan<Tg(Hoxa1)1Chm> PMID:9188753
- Vcl (vinculin): Vcl<tm1Eda>/Vcl<tm1Eda> PMID:9486805
